ABC-type peptide transporter activity
Danio rerio, Gene Ontology annotations

Catalysis of the reaction: ATP + H2O + peptide(in) = ADP + phosphate + peptide(out). Peptides exported include alpha-hemolysin, cyclolysin, colicin V and siderophores from Gram-negative bacteria, and bacteriocin, subtilin, competence factor and pediocin from Gram-positive bacteria.

Identifier: GO:0015440
Synonyms: peptide ABC transporter
Parent terms: is a ABC-type transporter activity; is a peptide transmembrane transporter activity
Child terms with annotated genes: ABC-type peptide antigen transporter activity (3)
Aspect: molecular function
Evidence codes: IBA biological aspect of ancestor; IEA electronic annotation

Genes annotated directly (4):
- abcb9 (ATP binding cassette subfamily B member 9): enables, IEA; IBA
- tap1 (transporter 1, ATP-binding cassette, sub-family B (MDR/TAP)): enables, IBA
- tap2a (transporter associated with antigen processing, subunit type a): enables, IBA
- tap2t (transporter associated with antigen processing, subunit type t, teleost specific): enables, IBA
